# REACTOME_RNA_POLYMERASE_II_PROMOTER_ESCAPE

Organism: Mus musculus
Source: MSigDB 2026.2.Mm, Reactome pathways

RNA Polymerase II Promoter Escape

Members (44):
Taf13, Gtf2h2, Polr2i, Cdk7, Polr2b, Taf15, Polr2k, Gtf2e2, Gtf2h1, Taf8, Gtf2a2, Taf1, Gtf2e1, Polr2e, Taf9b, Tbp, Gtf2h5, Polr2f, Ercc3, Taf12, Gtf2b, Polr2h, Taf10, Gtf2f1, Ercc2,
Polr2g, Ccnh, Gtf2h4, Taf4, Taf9, Ak6, Gtf2h3, Taf11, Gtf2f2, Taf6, Polr2a, Gtf2a1, Polr2d, Taf7l, Polr2l, Taf7, Taf3, Mnat1, Polr2c

Exact source: R-MMU-73776
